Organism: Homo sapiens
Source: Orphanet rare diseases and associated genes

Associated genes (7):
- CDON (cell adhesion associated, oncogene regulated): disease-causing germline mutation(s), PMID:26529631
- ROBO1 (roundabout guidance receptor 1): disease-causing germline mutation(s) (loss of function), PMID:28402530
- HESX1 (HESX homeobox 1): disease-causing germline mutation(s), PMID:21270112
- WDR11 (WD repeat domain 11): candidate gene tested, PMID:28453850
- PROKR2 (prokineticin receptor 2): candidate gene tested, PMID:28453850
- LHX4 (LIM homeobox 4): disease-causing germline mutation(s), PMID:21270112
- GPR161 (G protein-coupled receptor 161): disease-causing germline mutation(s), PMID:25322266

Disease: Pituitary stalk interruption syndrome
Pituitary stalk interruption syndrome (PSIS) is a congenital abnormality of the pituitary that is responsible for pituitary deficiency and is usually characterized by the triad of a very thin or interrupted pituitary stalk, an ectopic (or absent) posterior pituitary (EPP) and hypoplasia or aplasia of the anterior pituitary visible on MRI. In some patients the abnormality may be limited to EPP (also called ectopic neurohypophysis) or to an interrupted pituitary stalk.
Identifier: ORPHA:95496
Parent terms: is a Rare syndromic intellectual disability without multiple congenital anomalies/dysmorphic syndrome; is a Non-acquired pituitary hormone deficiency
